Organism: Rattus norvegicus
Source: Rat Genome Database disease ontology annotations
Evidence codes: ISO sequence orthology; ISS sequence or structural similarity

Genes annotated directly (1):
- Agpat2 (1-acylglycerol-3-phosphate O-acyltransferase 2): ISO from OMIM; ISO from ClinVar PMID:11967537; ISS from MouseDO

Disease: congenital generalized lipodystrophy type 1
A congenital generalized lipodystrophy that has material basis in an autosomal recessive mutation of AGPAT2 on chromosome 9q34.3.
Identifier: DOID:0111135
Synonyms: AGPAT2-related Brunzell syndrome; Berardinelli Seip congenital lipodystrophy type 1; BSCL1; CGL1
Parent terms: is a congenital generalized lipodystrophy
